Relations of Homo sapiens HOXA11-AS in curated interaction databases, through Pathway Commons

HOXA11-AS interacts with EZH2 (BioGRID) [PMID 35559404].